Gene set: initial
Species: Homo sapiens
Database: Harmonizome dataset GeneRIF Biological Term Annotations
Set type: biological term
Association: gene-biological term associations from literature-supported statements describing functions of genes
Measurement: association by literature curation

Genes (540):
RBMXL2, FGF2, SOD1, GREM1, BRCA2, PCYOX1, HIF1A, KLK3, DPT, ITGB5, SLC11A1, UGT1A1, MTOR, RHCG, MAPT, MAPK1, LAMC2, FBN1, IL10, TNFRSF9, GSK3B, ZBTB16, CEACAM1, MS4A1, GP6,
CLDN16, ATM, PLD2, CLCN1, WNT4, DEFB103B, VDAC1, IGF1, LCN2, MMP14, IL3RA, ALK, VMP1, HFE, MSH2, F5, TMSB10, MRC2, LIF, CD244, SOST, CYP3A5, OAS1, KCNQ1, SCARB1,
ASPM, PECAM1, S100A9, MSR1, PIP5K1C, TMEM106B, CXCR6, ABCC1, APOB, FKTN, GNE, F7, CDKN2A, ATR, FLT1, ATG16L1, ANXA1, MTTP, ANO1, ITGB1, DDX6, NR3C2, PRKACA, NCAM1, SCN1A,
ING2, NCAPD3, S100A8, CXCR4, HLA-E, HMGA2, SAA1, GPA33, KIF11, EGF, INF2, BRAF, CDKN1B, FKRP, NRG1, CHEK2, PSCA, AREG, NPPC, PAX5, NCOA2, GPI, ABCB1, GDF15, MUTYH,
MIR431, NOX1, IL4, SS18, APOE, POU2F2, ACP1, AMELX, PPP3CA, EPO, ITGAV, FABP3, STRN, NLK, CYP1B1, TNF, SETX, TRIM5, MMP20, PTPN6, BECN1, CYP4F2, TERT, PPARG, GINS1,
GSTP1, NOS3, ORAI1, HNF4A, TXNIP, BDNF, CXCL8, PRDX5, ADM, ITGA3, TPMT, IL7R, RHCE, LRP1, CHEK1, NOS2, ESR1, AQP1, CCND2, NDUFS1, FLT3, PNPLA2, IL6ST, PSMB10, F2,
CLEC16A, HSPD1, PDCD1LG2, RAC1, MIR154, GCK, TRIM28, SYK, ATF3, VWF, TG, IDUA, CD4, CSNK2B, ARSI, ALDH2, MRC1, TGFB2, TREML1, RHAG, IFNA1, PPP3CB, HTRA1, UGT2A3, PGR,
UPF2, PINK1, FASLG, CNGB3, AVP, TP53, LYZ, IL1B, ANKK1, RPA1, DRD4, NLRP3, CHGA, CAST, AURKB, ARRB1, DNAJB1, KIF22, CDH1, XIAP, ROR1, TACR1, PIK3R1, VKORC1, APEX1,
PROCR, LOXL1, ADAM10, ITK, PLD1, TLR4, POLG, TNFSF4, SERPINE1, IGF1R, CCND3, HEPACAM2, JAK1, ANGPT1, TACR3, PLG, GRN, MLH1, BMP4, OGG1, PTEN, DARS2, ARRB2, CCL3L1, BCR,
SPTB, GBA1, LTA, FGFR1, TF, CRP, TARDBP, TACR2, P2RX4, PLA2G4A, LAIR1, MAD2L1, SNCA, MDM2, FASN, TNXB, MRE11, LYN, P2RY1, MICB, SPP1, MIR195, F12, OXTR, TRPM8,
NLGN3, GNLY, NTRK2, ITGAL, KCNH2, LGALS3BP, ANGPTL2, CETP, MKI67, IGF2BP3, PRNP, TBXT, CCR5, TIAM1, CD274, SLC31A1, CD81, SOD2, FTO, ACADM, APP, ITGA2, ITGA4, CYBB, NEWENTRY,
ADIPOQ, ZG16B, NFKB1, SLPI, CD86, UPF1, SSX2, SLC6A4, ADAMTS13, CNR1, CD1D, DLG5, ACKR2, DNM1L, AKT2, TNKS, BUB1B, PTGS2, ATXN3, PCDH19, MMP10, MDM4, LEP, PYCARD, CHKA,
FCER1A, VTN, KCNJ10, PRKN, GTF2I, IL17A, L1CAM, PATL1, KMT2A, ANK2, BMP2, PNMT, MAPRE2, F2R, MET, SMUG1, CNGA3, POLQ, PTX3, ITGB3, COL3A1, FCGR2A, MZF1, UTRN, TERF2IP,
SLC2A2, XRCC5, PEX5, MIR376B, FOXP3, STMN1, TWIST1, ADRB2, MC4R, TRAF1, NUP214, FMR1, NPY, APOA5, AGR2, TFPI2, P2RY12, IL9, MIR612, XRCC1, MTHFR, RIPK3, CXCL10, IFNG, AQP4,
FCGR3A, LINS1, RAD51, TSG101, SELENBP1, CA9, TRPV1, MMP9, TNFAIP3, ITGA2B, BCL2, HLTF, CTSB, SLC1A1, MTDH, RNF216, ADAM28, CYBRD1, COMT, TYK2, CTNNB1, CHRNA5, APOD, OCLN, PDPK1,
HLA-A, MASP2, CR1, TCF7L2, PRCC, UNG, SPTA1, AQP9, SLC3A2, CBS, RS1, AMACR, MAPK3, FAS, AKT3, DFFB, SERPINA1, HTR2A, ATRIP, ARSJ, PARP1, INSR, ANGPT2, SDC1, NOD2,
OPRM1, VEGFA, SOX1, MIR206, RASSF1, FOXO3, NBN, PTK2, DDB2, CXCR3, STAT3, NCEH1, KLK1, GATA1, ARF6, HLA-B, PDCD1, JAK2, DHX58, MSH6, RET, XPC, PEX14, CDC20, YARS2,
MAP2K1, DRD2, FGFR3, BACE1, CD209, SPTBN5, FGFR2, AKT1, TLN1, ARSK, PPP1R2, CASP3, ALDH3B1, EGR1, IFNB1, TFE3, CTLA4, IDH1, CCL5, FLT3LG, S100B, IGFBP3, SLC25A4, ITPR1, EYS,
F3, ILK, EP300, TLR2, BRCA1, CHD3, SMAD4, TGFB1I1, THBS1, C1QBP, GABRA5, STIM1, CSTB, FAAH, AMBP, POLI, IAPP, MAP2K2, RAC2, RAD50, CGB3, CALCA, CXCL12, ICAM1, NTRK3,
GRK2, LRP8, SP100, CD44, CD40, PLK1, CASP8, EGFR, GCH1, CD80, SCN5A, HSD3B1, SPHK1, CXCL16, SPTAN1, APC, CNTF, EPOR, WNT5A, AURKA, CHI3L1, KCNV2, TERF2, FOXE1, LRRK2,
TET2, COL18A1, SLC39A2, LACRT, FXN, EFNA1, WNK1, PODXL, POU5F1, KLRD1, MUC1, THBS4, ABCG2, SMAD1, MIR126, SALL1, HLA-DRB1, PARVG, NOX4, CXCL13, ADORA2B, PTHLH, CSE1L, PLSCR1, KDM5B,
KRAS, CRK, MECP2, TERC, CYP2C9, GPT, CDK1, ERBB4, PLAUR, FOXC2, XRCC3, ERCC2, SP7, PSEN1, KCND2
